# MITF (melanocyte inducing transcription factor) (part 2 of 4)

Organism: Homo sapiens
Source: UniBind robust binding sites
Method: ChIP-seq peaks with a well-placed motif match, within 1000 bases of a transcription start site; from most of the collection's experiments

Genes with a site, most supported first, continued:
AL157400.3 ANKRD1 PCGF5 HECTD2-AS1 FGFBP3 FGFBP3-AS1 BTAF1 HHEX ENSG00000285846 AL358613.2 CEP55 RBP4 FRA10AC1 LGI1 SLC35G1 NOC3L TBC1D12 HELLS ENSG00000235746 PAWRP1 ALDH18A1 ENTPD1 CC2D2B ENTPD1-AS1 BLNK
AL136181.1 OPALIN TLL2 TM9SF3 PIK3AP1 LCOR SLIT1 FRAT1 FRAT2 ENSG00000225850 RRP12 AL355490.2 ZDHHC16 EXOSC1 MMS19 UBTD1 HOGA1 ENSG00000249967 MORN4 AVPI1 MARVELD1 ZFYVE27 R3HCC1L PYROXD2 CNNM1
SLC25A28 ENSG00000260475 ENTPD7 AL133353.1 ABCC2 ERLIN1 CHUK ENSG00000227492 CWF19L1 BLOC1S2 NDUFB8 ENSG00000255339 MRPL43 TWNK ENSG00000288844 KCNIP2 ARMH3 NOLC1 PITX3 GBF1 C10orf95 C10orf95-AS1 SUFU ARL3 SFXN2
ENSG00000166272 RNU6-1231P PDCD11 ATP5MK STN1 SFR1 GSTO1 GSTO2 MIR4482 ITPRIP LINC02620 XPNPEP1 MXI1 SMC3 PDCD4 ENSG00000203497 GPAM TECTB GUCY2GP MIR4295 ENSG00000233547 HABP2 CASP7 VWA2 ABLIM1
RPL15P13 TRUB1 HSPA12A ENO4 SHTN1 AC023283.1 PDZD8 LINC00867 PRLHR RPL17P36 SFXN4 PRDX3 TIAL1 LINC02930 WDR11 WDR11-DT TACC2 HTRA1 ENSG00000285955 FAM24B C10orf88B IKZF5 ACADSB OAT FAM53B
AL731577.2 ENSG00000289280 CTBP2 AL157888.1 EDRF1 EDRF1-DT AL158835.2 LOC124900294 DOCK1 ENSG00000283141 C10orf143 TCERG1L LINC01164 FP565171.1 JAKMIP3 ENSG00000235010 STK32C ENSG00000226900 TUBGCP2 ZNF511 ZNF511-PRAP1 FUOM ECHS1 PAOX MTG1
AC069287.2 SIRT3 PSMD13 LOC124906938 DEAF1 TALDO1 GATD1 GATD1-DT SLC25A22 RPLP2 PNPLA2 TSPAN4 CHID1 AP2A2 TOLLIP TOLLIP-DT BRSK2 PRADX AC051649.1 LSP1 MIR483 CD81 TSSC4 KCNQ1OT1 ART5
NUP98 PGAP2 STIM1 STIM1-AS1 AC090587.2 MIR4687 RRM1 RDXP1 OR51I2 TRIM5 FHIP1B CNGA4 CAVIN3 SMPD1 TRIM3 ARFIP2 TIMM10B ENSG00000283977 ZNF215 AC087280.2 SYT9 SYT9-AS1 ENSG00000279391 LMO1 TRIM66
RPL27A AC091053.1 TMEM9B ENSG00000254860 SCUBE2 DENND5A TMEM41B IPO7 ZNF143 ZNF143-AS1 WEE1 ENSG00000289518 SWAP70 LINC02709 AC011092.3 AC100763.1 SBF2 ENSG00000254554 RNU6ATAC33P RNF141 IRAG1-AS1 IRAG1 CTR9 EIF4G2 ZBED5
ZBED5-AS1 LOC124902629 ENSG00000289919 GALNT18 MIR8070 LINC02547 TEAD1 BMAL1 ENSG00000290083 BTBD10 AC021269.3 FAR1 ENSG00000254791 LINC02548 PSMA1 ENSG00000256206 PDE3B CYP2R1 RPS13 NCR3LG1 AC124798.2 SERGEF SLC25A51P4 LDHA LDHC
LDHAL6A Metazoa_SRP UEVLD SPTY2D1 TMEM86A ZDHHC13 NAV2 ENSG00000270607 HTATIP2 ENSG00000254816 ENSG00000171714 FANCF GAS2 LUZP2 CCDC34 LGR4 LGR4-AS1 LIN7C BDNF-AS BDNF KIF18A METTL15 ARL14EP ARL14EP-DT AL353699.1
ELP4 IMMP1L RCN1 EIF3M QSER1 TCP11L1 HIPK3 ENSG00000255207 C11orf91 ENSG00000284969 CD59 LMO2 CAPRIN1 LOC101929918 NAT10 ENSG00000220204 CAT ENSG00000255427 EHF PDHX APIP CD44 CD44-DT TRIM44 LDLRAD3
ENSG00000254562 LINC02759 ALKBH3 ENSG00000246250 ALKBH3-AS1 AC087521.3 ACCSL ACCS RPL7AP79 SLC35C1 CRY2 AMBRA1 F2 CKAP5 LRP4-AS1 MADD MIR4487 SLC39A13 SLC39A13-AS1 KBTBD4 NDUFS3 KF459542.1 FNBP4 PTPRJ MIR3161
FOLH1 CNOT12 AP000781.1 SLC43A3 RTN4RL2 SLC43A1 UBE2L6 ZDHHC5 MED19 TMX2 TMX2-CTNND1 OR9I1 LPXN ZFP91 ENSG00000255073 FAM111A FAM111A-DT LOC100422399 DTX4 LINC02739 ENSG00000255139 PATL1 STX3 ENSG00000255331 CCDC86
TMEM109 TMEM109-DT VPS37C VWCE TKFC DDB1 TMEM138 CYB561A3 TMEM216 SAXO4 LRRC10B MIR4488 FADS2 FADS1 MIR1908 FADS3 BEST1 LINC02733 SCGB1D2 EEF1G ENSG00000289562 MTA2 B3GAT3 GANAB LBHD1
UQCC3 LRRN4CL BSCL2 HNRNPUL2 HNRNPUL2-BSCL2 ZBTB3 POLR2G STX5 STX5-DT TEX54 SNORD27 SLC22A24 SLC22A10 PLAAT3 ATL3 MARK2 RNU6-1306P RCOR2 OTUB1 MACROD1 STIP1 ENSG00000288852 ENSG00000289486 FERMT3 TRPT1
NUDT22 FKBP2 LOC114841035 PPP1R14B PPP1R14B-AS1 CATSPERZ ESRRA PRDX5 TRMT112 MIR7155 RPS6KA4 AP003774.1 AP005273.1 SF1 ENSG00000269038 MEN1 EHD1 RPS16P6 ATG2A BATF2 SNX15 ENSG00000270775 SAC3D1 ZNHIT2 AP003068.3
MRPL49 FAU SPDYC POLA2 ENSG00000285816 AP000944.6 CDC42EP2 LOC105369344 NEAT1 ENSG00000278144 MALAT1 TALAM1 SCYL1 LTBP3 ZNRD2 ENSG00000260233 MAP3K11 SIPA1 RELA RELA-DT AP5B1 CFL1 MUS81 CCDC85B FOSL1
BANF1 EIF1AD SF3B2 PACS1 AP006287.2 RAB1B ENSG00000254762 MRPL11 ZDHHC24 ACTN3 RBM14 RBM14-RBM4 RBM4B RCE1 LRFN4 SYT12 MIR6860 KDM2A ANKRD13D AP001885.2 CLCF1 ENSG00000256514 AP003419.3 RPS6KB2 TMEM134
AIP CDK2AP2 ENSG00000289343 NUDT8 FAM86C2P UNC93B1 ALDH3B1 KMT5B C11orf24 LOC105369363 PPP6R3 IGHMBP2 MRPL21 TPCN2 ENSG00000260877 LINC01488 FADD PPFIA1 ENSG00000289074 ENSG00000255539 CTTN ENSG00000246889 AP001271.1 SHANK2 SHANK2-AS3
FAM86C1P ENSG00000291186 ANAPC15 ENSG00000256518 CLPB ENSG00000276109 ENSG00000256633 PDE2A PDE2A-AS1 ARAP1 STARD10 ATG16L2 ENSG00000285693 FCHSD2 ENSG00000256347 ARHGEF17 ARHGEF17-AS1 RELT ENSG00000256148 FAM168A RAB6A AP002770.1 MRPL48 PAAF1 COA4
UCP2 AP003717.4 C2CD3 PPME1 PGM2L1 AP001085.1 MIR548AL LIPT2 LIPT2-AS1 POLD3 RNF169 NEU3 ARRB1 MAP6 DGAT2 DGAT2-DT THAP12 GVQW3 EMSY EMSY-DT LINC02757 ACER3 MYO7A PAK1 AP003680.1
AQP11 CLNS1A RSF1 AAMDC NDUFC2 NDUFC2-KCTD14 ALG8 KCTD21-AS1 USP35 KCTD21 NARS2 TENM4-AS1 MTND6P25 MIR4300HG PRCP DDIAS RAB30 RAB30-DT CCDC90B ENSG00000255234 TMEM126A CCDC89 SYTL2 CCDC83 ENSG00000279742
EED ENSG00000288809 ME3 PRSS23 FZD4 FZD4-DT TMEM135 RAB38 MIR3166 CTSC LOC101929174 ENSG00000279697 ENSG00000279299 CHORDC1 ENSG00000280367 FAT3 SLC36A4 PANX1 MRE11 ANKRD49 AMOTL1 ENDOD1 ENSG00000245552 FAM76B CCDC82
JRKL ARHGAP42 ARHGAP42-AS1 CEP126 CFAP300 YAP1 YAP1-DT BIRC3 BIRC2 ENSG00000288833 TMEM123 TMEM123-DT MMP8 ENSG00000255469 DCUN1D5 DYNC2H1 GRIA4 MSANTD4 SLC35F2 RAB39A ACAT1 AP002433.1 POGLUT3 EXPH5 DDX10
ENSG00000289465 ZC3H12C LOC124902752 FDX1 ARHGAP20 PPP2R1B CFAP68 FDXACB1 ENSG00000258529 CRYAB HSPB2 HSPB2-C11orf52 DIXDC1 LINC02762 LINC02764 NCAM1 TTC12 TTC12-DT TMPRSS5 ZW10 CADM1 ENSG00000256717 ENSG00000279771 BUD13 BUD13-DT
ZPR1 ENSG00000235910 PAFAH1B2 ENSG00000254678 BACE1 CEP164 AP000892.1 TMPRSS13 JAML UBE4A IFT46 DDX6 AP004609.3 BCL9L MIR4492 CENATAC ENSG00000255121 SLC37A4 HYOU1 HMBS H2AX DPAGT1 ENSG00000289124 CBL C1QTNF5
USP2 USP2-AS1 ENSG00000289553 NECTIN1 ENSG00000254854 LOC124902771 ENSG00000288047 OAF GRIK4 TBCEL ENSG00000254935 JHY HSPA8 AP000926.2 CLMP GRAMD1B ZNF202 ENSG00000290080 ENSG00000229386 ENSG00000255045 MSANTD2 MSANTD2-AS1 ROBO3 CCDC15 CCDC15-DT
SLC37A2 ENSG00000149557 LOC403312 EI24 STT3A CHEK1 ENSG00000288907 HYLS1 DDX25 CDON FOXRED1 SRPRA DCPS TIRAP-AS1 LOC101929473 ENSG00000254591 ETS1 MIR6090 KCNJ5-AS1 ZNF123P NFRKB PRDM10 PRDM10-DT ZBTB44-DT ZBTB44
ADAMTS15 SNX19 ENSG00000224795 NTM OPCML AP004606.1 IGSF9B LINC02731 VPS26B NCAPD3 GLB1L3 ENSG00000289399 GLB1L2 ENSG00000285735 ENSG00000256263 SLC6A12 B4GALNT3 NINJ2 NINJ2-AS1 WNK1 RAD52 ERC1 AC004803.1 FBXL14 CACNA2D4
LINC00940 DCP1B AC005342.1 AC005293.1 ENSG00000246627 AC005841.1 ITFG2 ITFG2-AS1 ENSG00000258325 TEAD4 TSPAN9 AC005912.2 ENSG00000250770 PARP11 ENSG00000272921 AKAP3 NDUFA9 ENSG00000255639 AC005906.3 AC005845.1 SCNN1A LTBR TAPBPL CD27-AS1 VAMP1
IFFO1 NOP2 ACRBP ZNF384 ENSG00000289303 MLF2 P3H3 USP5 ENO2 ATN1 LPCAT3 PEX5 SLC2A3 FOXJ2 NECAP1 ENSG00000279865 LINC02449 AC006581.1 LINC00612 A2M-AS1 LINC02367 LOC105369728 ENSG00000291107 GABARAPL1 MAGOHB
ENSG00000255790 ETV6 BORCS5 LOH12CR2 DUSP16 CREBL2 GPR19 RPL37AP9 GPRC5A EMP1 GRIN2B RN7SKP134 PLBD1 PLBD1-AS1 H4C16 WBP11 C12orf60 MGP EPS8 STRAP DERA LMO3 AEBP2 PDE3A ENSG00000256879
LDHB ENSG00000285854 KCNJ8 ST8SIA1 C2CD5 ENSG00000250166 ETNK1 ETNK1-DT LINC02955 SOX5 BCAT1 ENSG00000278969 ENSG00000255921 DNAI7 ETFRF1 AC087239.1 ENSG00000289928 RASSF8 RASSF8-AS1 BHLHE41 SSPN AC022509.4 INTS13 FGFR1OP2 STK38L
BMAL2 PPFIBP1 FAR2 AC009318.4 FAR2-AS1 TMTC1 CAPRIN2 LINC00941 AC010198.1 TSPAN11 DENND5B DENND5B-AS1 RPL31P50 ETFBKMT AMN1 AMN1-AS1 RPLP2P4 RESF1 ENSG00000255760 BICD1 BICD1-AS1 DNM1L YARS2 AC087588.3 ENSG00000270807
ALG10B CPNE8 LINC02406 KIF21A SLC2A13 LOC105369736 GXYLT1 YAF2 PPHLN1 ZCRB1 PRICKLE1 ENSG00000240759 PUS7L IRAK4 TMEM117 SCAF11 ENSG00000289046 ENSG00000278896 RAPGEF3 SLC48A1 HDAC7 AC121338.1 TMEM106C ENSG00000279840 SENP1
PFKM CCDC184 OR5BJ1P ENSG00000197376 AC117498.1 DDX23 FKBP11 PRKAG1 KMT2D DHH-AS1 ENSG00000258017 TUBA1A ENSG00000258101 DNAJC22 SPATS2 PRPF40B FMNL3 TMBIM6 NCKAP5L BCDIN3D FAIM2 AQP6 SMARCD1 COX14 AC074032.1
LIMA1 LARP4 ATF1 LETMD1 CSRNP2 TFCP2 POU6F1 DAZAP2 SLC4A8 SLC4A8-AS1 SCN8A FIGNL2-DT TAMALIN NR4A1AS ATG101 KRT80 KRT87P KRT75 IGFBP6 CSAD ZNF740 ESPL1 SP1 PRR13 ENSG00000257379
PCBP2 TARBP2 ATP5MC2 CALCOCO1 HOXC11 HOXC9 HOXC-AS1 NFE2 ENSG00000289854 LOC124902940 ORMDL2 SARNP RPS26 AC034102.3 MYL6B RNF41 NABP2 ANKRD52 COQ10A PAN2 STAT2 TIMELESS SPRYD4 GLS2 ENSG00000285528
BAZ2A ATP5F1B SNORD59A NACA HSD17B6 PRIM1 ZBTB39 NEMP1 NAB2 SHMT2 AC137834.2 R3HDM2 R3HDM2-DT DCTN2 ARHGEF25 OS9 AGAP2-AS1 METTL1 EEF1AKMT3 ENSG00000257921 TSFM MIR26A2 LINC03235 LRIG3 LRIG3-DT
SLC16A7 RXYLT1 SRGAP1 KICS2 ENSG00000243024 XPOT RASSF3 AC025262.4 ENSG00000255866 LINC02454 ENSG00000213344 HMGA2 TMBIM4 ENSG00000228144 IRAK3 HELB GRIP1 CAND1 LINC02408 DYRK2 NUP107 LOC100507250 MDM2 ENSG00000257289 CPM
CPSF6 ENSG00000257818 YEATS4 FRS2 CCT2 MIR3913-1 MIR3913-2 ZFC3H1 THAP2 FAABTP TBC1D15 TPH2 TRHDE ENSG00000236333 CAPS2 GLIPR1L2 NAP1L1 LNCOG ZDHHC17 CSRP2 AC124784.1 E2F7 ENSG00000257894 PAWR ENSG00000258048
PPP1R12A PPP1R12A-AS1 PPFIA2 METTL25 CCDC59 LRRIQ1 TSPAN19 RLIG1 ENSG00000289384 AC010201.3 AC010201.1 ENSG00000139323 GALNT4 ENSG00000270344 POC1B-GALNT4 KERA LINC02404 EEA1 LINC02412 NUDT4 ENSG00000257252 UBE2N MRPL42 PLXNC1 AC073655.3
AC073655.1 CEP83 CEP83-DT TMCC3 NDUFA12 VEZT FGD6 CDK17 RN7SKP11 CFAP54 LINC02453 TMPO TMPO-AS1 SLC25A3 APAF1 IKBIP ANKS1B AC078916.1 BLTP3B BLTP3B-DT SCYL2 DEPDC4 NR1H4 GAS2L3 CHPT1
DRAM1 AC084398.2 RPL9P24 DRAM1-AS1 WASHC3 PAH ASCL1 AC026108.2 ENSG00000257994 AC012555.2 HCFC2 GLT8D2 AC089983.2 EID3 SLC41A2 CKAP4 AC079174.1 TMEM263 TMEM263-DT MTERF2 CRY1 AC078929.1 ENSG00000289344 ENSG00000258072 FICD
LINC01498 SART3 TMEM119 SELPLG CORO1C AC087893.2 SVOP ENSG00000279630 ALKBH2 ACACB KCTD10 UBE3B FAM222A AC084876.1 ANKRD13A ENSG00000280426 IFT81 ATP2A2 ANAPC7 ARPC3 GPN3 FAM216A VPS29 RAD9B ENSG00000278993
PPTC7 TCTN1 HVCN1 ENSG00000279925 CUX2 SH2B3 ATXN2 ATXN2-AS ALDH2 MAPKAPK5 MAPKAPK5-AS1 ENSG00000292259 TRAFD1 RPL6 OAS1 DRC10 TPCN1 SLC8B1 TBX3-AS1 MED13L LINC00173 MAP1LC3B2 ENSG00000290033 RFC5 WSB2
VSIG10 ENSG00000255714 HSPB8 LINC00934 RN7SKP197 PRKAB1 PRKAB1-AS1 CIT RPLP0 PXN-AS1 PXN RNU4-1 RNU4-2 DYNLL1 NRAV COQ5 ENSG00000289401 CABP1 MLEC UNC119B ACADS AC069234.1 ENSG00000279001 P2RX7 AC069209.1
AC069209.2 P2RX4 CAMKK2 ANAPC5 ENSG00000256742 ENSG00000286586 TMEM120B RHOF AC084018.1 PSMD9 ENSG00000256950 AC069503.4 CFAP251 BCL7A MLXIP CLIP1 DENR OGFOD2 ABCB9 ENSG00000256028 MPHOSPH9 MTRFR CDK2AP1 RILPL2 RILPL1
GTF2H3 EIF2B1 TCTN2 ATP6V0A2 CCDC92 ZNF664 ENSG00000274874 ENSG00000178882 NCOR2 SCARB1 UBC MIR5188 DHX37 AACS LINC02359 AC079949.1 AC079949.2 AC079949.5 AC061709.2 GLT1D1 ENSG00000277217 AC130404.2 FZD10 FZD10-AS1 AC063926.1
RAN LINC01257 AC140118.1 AC073578.2 AC117500.3 SFSWAP ENSG00000255933 PUS1 ENSG00000255992 EP400 NOC4L DDX51 FBRSL1 LRCOL1 PXMP2 POLE ENSG00000256632 CHFR ENSG00000255703 ZNF26 ZNF140 ZNF891 ZNF10 ENSG00000256825 MPHOSPH8
ST6GALNAC4P1 ZMYM2 CRYL1 ENSG00000279135 EEF1AKMT1 XPO4 SKA3 MRPL57 ENSG00000235438 ENSG00000289133 MICU2 TNFRSF19 PARP4 LOC105370295 CPAP MTMR6 NUP58 AL590787.1 ENSG00000180803 RNF6 AL138966.2 WASF3 GPR12 ENSG00000223782 ENSG00000218198
ENSG00000232162 USP12 ENSG00000230641 RPL21 ENSG00000234772 ENSG00000275294 RASL11A MTIF3 ENSG00000289827 LNX2 ENSG00000186184 GSX1 PAN3 ENSG00000261485 EIF4A1P7 POMP ENSG00000289569 SLC46A3 UBL3 ENSG00000232117 LINC00427 ENSG00000289302 ENSG00000225039 UBE2L5 TEX26-AS2
HSPH1 ANKRD26P4 FRY ENSG00000237637 N4BP2L1 N4BP2L2 PDS5B ENSG00000234535 RFC3 LINC02343 LINC00445 SMAD9 ALG5 RN7SKP1 UFM1 LINC00571 LHFPL6 MRPS31 SLC25A15 SUGT1P3 KBTBD6 KBTBD6-DT KBTBD7 MTRF1 NAA16
LOC105370174 VWA8 VWA8-AS1 DGKH DNAJC15 ENSG00000276569 ENOX1 AL162713.1 AL162713.2 AL512506.1 TSC22D1 ENSG00000225727 TPT1 ENSG00000170919 SLC25A30 ENSG00000251015 COG3 ERICH6B ZC3H13 CPB2-AS1 LCP1 LRRC63 RUBCNL ESD NUDT15
RB1 RB1-DT RCBTB2 AL157813.1 ENSG00000287599 ENSG00000289900 CAB39L SNRPGP14 EBPL SPRYD7 TRIM13 MIR3613 ENSG00000176124 DLEU2 ENSG00000275559 ENSG00000276089 AL137060.3 FAM124A INTS6 INTS6-AS1 WDFY2 TMEM272 ENSG00000285444 NEK5 LOC101929657
NEK3 ENSG00000250299 ENSG00000273784 SUGT1 SUGT1-DT ENSG00000274316 ENSG00000225249 PCDH20 PCDH9 DACH1 BORA MZT1 DIS3 PIBF1 KLF5 KLF12 COMMD6 UCHL3 ENSG00000261553 KCTD12 AC000403.1 CLN5 ENSG00000283208 MYCBP2 LOC127898562
LOC124903185 ENSG00000225579 EDNRB OBI1-AS1 OBI1 RBM26 RBM26-AS1 NDFIP2 NDFIP2-AS1 SPRY2 ENSG00000237099 SLITRK5 MIR4500HG ENSG00000289878 GPR180 ABCC4 CLDN10-AS1 DZIP1 DNAJC3 DNAJC3-DT RAP2A AL442067.3 FARP1 TM9SF2 ENSG00000203441
AL139035.2 CLYBL PCCA ENSG00000274605 GGACT NALCN TPP2 TEX30 BIVM POGLUT2 BIVM-ERCC5 EFNB2 MIR1267 LIG4 ABHD13 LINC00676 IRS2 AL162497.1 RAB20 CARS2 ING1 LINC00567 PRECSIT ARHGEF7 LINC00354
SOX1 ENSG00000229520 AL139384.2 MCF2L ENSG00000235280 ENSG00000289354 CUL4A GRTP1 TFDP1 CDC16 AL160396.2 UPF3A ENSG00000258541 TTC5 AL356019.1 CCNB1IP1 PARP2 AL355075.4 RPPH1 KLHL33 RNASE10 ENSG00000259060 ANG RNASE4 ENSG00000259171
ENSG00000259144 RNASE1 AL161668.2 NDRG2 ZNF219 TOX4 RAB2B METTL3 TRAV4 TRAV16 TRAV19 TRAV25 ENSG00000259068 TRDJ4 TRDV3 TRAJ50 TRAJ51 DAD1 ABHD4 AC243965.2 OXA1L OXA1L-DT LRP10 PRMT5 PRMT5-DT
ENSG00000280129 CDH24 LOC105370705 ACIN1 C14orf119 SLC7A8 EFS THTPA AP1G2 AL136419.2 DCAF11 PSME1 EMC9 REC8 IPO4 AL136295.17 TINF2 ENSG00000289979 RABGGTA AL096870.6 AL096870.8 ADCY4 NFATC4 NYNRIN KHNYN
CBLN3 ENSG00000258657 STXBP6 NOVA1-DT AL110292.1 G2E3 SCFD1 HECTD1 HEATR5A HEATR5A-DT AL163973.3 ARHGAP5 ENSG00000258655 RNU6-8 EGLN3 SPTSSA BAZ1A-AS1 BAZ1A SRP54 ENSG00000258704 ENSG00000151327 PSMA6 NFKBIA NKX2-8 MIPOL1
PNN PNN-AS1 MIA2 MIA2-AS1 FBXO33 LOC105370460 AL049870.3 MIS18BP1 MDGA2 RNA5SP384 RPS29 RN7SL1 RPL36AL MGAT2 KLHDC1 KLHDC2 NEMF RN7SL3 RN7SL2 AL627171.1 ENSG00000282885 ARF6 MIR6076 VCPKMT SOS2
L2HGDH ATL1 SAV1 ENSG00000289866 NIN LOC124903423 TRIM9 TMX1 LINC00640 ENSG00000258955 ENSG00000258537 TXNDC16 GPR137C ERO1A GNPNAT1 GNPNAT1-DT FERMT2 AL352979.4 DDHD1 DDHD1-DT AL365295.2 LOC124903317 CDKN3 CNIH1 GMFB
ENSG00000271180 ATG14 KTN1 KTN1-AS1 LINC00520 TMEM260 AP5M1 EXOC5 NAA30 ARMH4 ACTR10 PSMA3 ARID4A PSMA3-AS1 TOMM20L ENSG00000258658 DAAM1 GPR135 JKAMP L3HYPDH LRRC9 CDC50B SNAPC1 RHOJ WDR89
LOC105370532 SGPP1 SYNE2 ESR2 AL161756.1 MTHFD1 ENSG00000234911 PPP1R36 PLEKHG3 ENSG00000289290 CHURC1-FNTB CHURC1 FNTB FUT8 ENSG00000276116 GPHN PALS1 ATP6V1D EIF2S1 MIR5694 PIGH VTI1B ENSG00000258623 ACTN1 ACTN1-DT
SLC39A9 ERH SUSD6 SRSF5 ADAM21 SYNJ2BP SYNJ2BP-COX16 PCNX1 AC004817.2 SIPA1L1 DCAF4 RBM25 ENSG00000258813 ENSG00000259109 PAPLN ENSG00000133961 ACOT2 AC005225.2 PNMA1 MIDEAS PTGR2 ENSG00000258653 ZNF410 COQ6 FAM161B
BBOF1 ENTPD5 ABCD4 NPC2 ISCA2 YLPM1 RPS6KL1 PGF MLH3 NEK9 AL049780.2 TMED10 AL691403.2 AF111167.1 ENSG00000289340 FOS ENSG00000259687 ENSG00000289844 BATF FLVCR2 TGFB3 VASH1 ENSG00000258569 ANGEL1 AF111169.2
ENSG00000288762 IRF2BPL AC007686.3 LINC02288 LINC02289 POMT2 GSTZ1 TMED8 SAMD15 AHSA1 VIPAS39 ISM2 ALKBH1 SLIRP AC022469.2 NRXN3 AF123462.1 CEP128 ENSG00000205579 STON2 SEL1L AL049775.3 FLRT2 AL136501.1 GALC
PTPN21 AL162171.1 ZC3H14 TTC8 AL138478.1 FOXN3 FOXN3-AS1 ENSG00000275198 CALM1 ENSG00000258935 AL139193.1 ENSG00000287663 TTC7B RPS6KA5 SNORA11B GPR68 PPP4R3A TRIP11 CPSF2 NDUFB1 GOLGA5 SERPINA12 DICER1 DICER1-AS1 SYNE3
SYNE3-AS1 GLRX5 SNHG10 LOC124903372 ENSG00000259084 ENSG00000275033 C14orf132 ATG2B GSKIP AK7 ENSG00000259059 PAPOLA ENSG00000260806 AL137786.2 VRK1 AL158800.1 LINC02291 AL132796.2 AL162151.3 BCL11B CCDC85C AL160313.1 CYP46A1 EML1 EVL
YY1 SLC25A29 WARS1 WDR25 BEGAIN AL132711.1 SNORD114-23 SNORD114-22 SNORD114-26 SNORD114-27 DIO3 DIO3OS MIR1247 ENSG00000289049 PPP2R5C AL137779.1 DYNC1H1 HSP90AA1 WDR20 MOK ZNF839 RNU6-244P ANKRD9 RCOR1 ENSG00000270705
AL161669.3 EIF5 ENSG00000291313 TRMT61A ENSG00000260285 AL049840.5 AL132712.2 AL132712.1 RN7SL634P LINC02280 SIVA1 ZBTB42 ENSG00000279140 VESTAR TEX22 TEDC1 NIPA1 MKRN3 ENSG00000260232 SNRPN ENSG00000214265 SNURF UBE3A GABRB3 ENSG00000259122
TRPM1 LOC105370759 AVEN EMC7 PGBD4 EMC4 GOLGA8A AQR DPH6 DPH6-DT CDIN1 ENSG00000259380 SPRED1 RASGRP1 LOC105370777 THBS1 FSIP1 LOC105370941 EIF2AK4 BUB1B ANKRD63 CCDC9B BAHD1 RAD51 RAD51-AS1
GCHFR VPS18 CHAC1 INO80 EXD1 CHP1 OIP5 NUSAP1 NDUFAF1 RTF1 TYRO3 MGA MAPKBP1 EHD4-AS1 ZNF106 STARD9 CDAN1 CCNDBP1 AC068724.1 LOC124903478 ATP5PDP1 TUBGCP4 ZSCAN29 ELL3 MFAP1
GOLM2 ENSG00000289277 EIF3J EIF3J-DT SORD AC051619.7 GATM AC025580.3 COXFA4L3 BLOC1S6 ENSG00000260170 AC090527.3 SQOR SEMA6D DUT DUT-AS1 AC022467.1 FBN1 FBN1-DT CEP152 ENSG00000259700 SECISBP2L GALK2 COPS2 ENSG00000259467
AC022306.2 DTWD1 FAM227B SLC27A2 GABPB1 ENSG00000244879 GABPB1-IT1 USP8 TRPM7 LOC128092252 AP4E1 ENSG00000273674 DMXL2 SCG3 MAPK6 LEO1 MAPK6-DT BCL2L10 GNB5 ENSG00000259577 MYO5A ARPP19 WDR72 PYGO1 ENSG00000285805
PRTG ENSG00000261072 RFX7 MNS1 ZNF280D LINC03065 POLR2M ALDH1A2 ENSG00000259285 ENSG00000289948 ENSG00000240934 AC084781.1 ENSG00000278513 ENSG00000259353 ENSG00000259738 SLTM FAM81A RPL21P117 GTF2A2 BNIP2 ENSG00000259238 ICE2 RORA-AS1 RORA AC009560.1
LINC02349 C2CD4A TLN2-AS2 TPM1 ENSG00000259498 LACTB RPS27L CA12 AC007950.1 USP3-AS1 HERC1 ENSG00000275785 SNX1 CIAO2A PPIB CSNK1G1 TRIP4 OAZ2 ANKDD1A MTFMT AC013553.3 CLPX PARP16 RNU5A-1 RNU5B-1
IGDCC3 ENSG00000259232 DPP8 SLC24A1 INTS14 MAP2K1 SMAD6 ENSG00000259347 C15orf61 IQCH-AS1 MAP2K5 MAP2K5-DT SKOR1 PIAS1 FEM1B ENSG00000260657 CORO2B AC027088.2 PAQR5 PAQR5-DT RPLP1 TLE3 UACA LRRC49 LARP6
MYO9A SENP8 CELF6 ENSG00000273025 ARIH1 ENSG00000261423 LINC02259 BBS4 HIGD2B NEO1 CD276 STOML1 MIR6881 SEMA7A CLK3 AC100835.1 CYP1A1 CPLX3 ULK3 PPCDC ENSG00000260483 MAN2C1 ENSG00000260274 SIN3A SNUPN
ENSG00000260235 IMP3 AC105020.6 CSPG4 CIMAP1C ENSG00000246877 ENSG00000187812 ENSG00000291009 FBXO22 TMEM266 TMEM266-AS1 ETFA ENSG00000278991 TSPAN3 HMG20A PEAK1 LOC105370906 LINGO1 IDH3A ACSBG1 SKIC8 AC090607.5 ENSG00000279373 PSMA4 CHRNA5
CHRNB4 ENSG00000273512 RASGRF1-AS1 RASGRF1 ENSG00000289561 MTHFS AC015871.7 ST20-MTHFS ENSG00000288604 FAH ENSG00000270919 MIR5572 ABHD17C TLNRD1 IL16 MEX3B EFL1 SAXO2 SNHG21 AC105339.6 WHAMM HOMER2 RAMAC BTBD1 MIR4515
BNC1 SH3GL3 ADAMTSL3 UBE2Q2P1 LINC00933 ZSCAN2 NMB ZNF592 ALPK3 PDE8A ENSG00000291212 AKAP13 MIR7706 ENSG00000259416 AGBL1-AS1 AEN ENSG00000259676 MFGE8 ABHD2 AC013565.3 ENSG00000259699 RLBP1 KIF7 WDR93 PEX11A
ANPEP ARPIN ARPIN-AP3S2 GDPGP1 CIB1 ENSG00000284626 TTLL13 ENSG00000261147 IQGAP1 CRTC3 LINC01585 FES MAN2A2 RCCD1 ENSG00000258384 PRC1 ENSG00000289066 SLCO3A1 ENSG00000272888 ENSG00000289200 CHD2 MIR3175 ENSG00000258611 RGMA ENSG00000288991
AC108457.1 ENSG00000258971 ENSG00000257060 LETR1 LOC105370993 ENSG00000259702 AC087477.5 ENSG00000251209 ARRDC4 ENSG00000259320 AC015722.1 AC015722.2 IGF1R ENSG00000259424 LUNAR1 TTC23 LRRC28 ADAMTS17 SPATA41 ENSG00000259381 AC019254.2 CHSY1 SELENOS ENSG00000289271 TM2D3
ENSG00000289028 TARS3 OR4F13P MPG NPRL3 HBZ LUC7L METTL26 STUB1 STUB1-DT ENSG00000279441 JMJD8 ANTKMT CIAO3 AL031008.1 SOX8 CEROX1 PRSS29P TPSP2 UBE2I AC120498.9 AL031714.1 BAIAP3 UNKL UNKL-AS1
CCDC154 AL031600.3 AL031600.2 TELO2 Z97652.1 JPT2 MAPK8IP3 AL031710.2 MRPS34 EME2 NDUFB10 GFER ZNF598 NHERF2 PKD1-AS1 RAB26 MLST8 PGP E4F1 AC009065.1 ECI1 ABCA3 ABCA17P TBC1D24 ATP6V0C
ENSG00000259784 ENSG00000279520 CEMP1 MIR3178 SRRM2 SRRM2-AS1 LOC101929566 FLYWCH1 KREMEN2 PKMYT1 HCFC1R1 THOC6 MMP25 AC108134.2 AJ003147.1 ZNF200 TIGD7 ZNF75A AC025283.2 IFT38 AC006111.1 DNASE1 TRAP1 TRIDDENT ADCY9
LOC105371062 LINC01569 CORO7-PAM16 CORO7 UBALD1 MGRN1 DNAAF8 ANKS3 ENSG00000261811 ENSG00000260338 RBFOX1 ENSG00000259963 ENSG00000289107 AC018767.2 METTL22 ENSG00000140650 TMEM186 CARHSP1 CARHSP1-DT AC087190.2 RPL21P119 ENSG00000261810 EMP2 AC007220.2 ENSG00000262703
TXNDC11 ZC3H7A RSL1D1 ENSG00000263307 CPPED1 ENSG00000241932 ENSG00000262235 U95743.1 MRTFB ENSG00000279490 ENSG00000279410 AC009152.6 ENSG00000259929 ARL6IP1 ENSG00000260342 SMG1 ENSG00000260352 COQ7 COQ7-DT ENSG00000260430 ITPRIPL2 ENSG00000261427 SYT17 KNOP1 IQCK
IQCK-AS1 GPR139 ACSM5 ACSM1 REXO5 ERI2 ENSG00000275908 LDAF1 ABCA15P CRYM SMG1P3 RRN3P1 EEF2K CDR2 CDR2-DT HS3ST2 LOC107984851 COG7 LOC124903667 UBFD1 EARS2 NDUFAB1 PALB2 DCTN5 AC008870.1
PRKCB ENSG00000279554 LOC124900377 TNRC6A LINC02175 ZKSCAN2 ZKSCAN2-DT ENSG00000261045 KDM8 GSG1L XPO6 NUPR1 SGF29 AC020765.2 SULT1A2 AC145285.3 SH2B1 TUFM AC133550.3 ATP2A1 ATP2A1-AS1 NFATC2IP ENSG00000291188 ENSG00000289080 ENSG00000198106
ENSG00000289029 ENSG00000260413 QPRT AC009133.3 AC009133.4 CDIPTOSP KCTD13 ENSG00000247735 TAOK2 DOC2A TLCD3B ALDOA AC093512.1 TBX6 YPEL3 YPEL3-DT GDPD3 CD2BP2 ENSG00000260219 ZNF48 ZNF771 ZNF768 ENSG00000278922 ZNF785 AC093249.2
ENSG00000288983 FBRS SRCAP SRCAP-AS1 PHKG2 ENSG00000280211 MIR762HG MIR4519 BCL7C MIR762 AC135048.2 ORAI3 ENSG00000261487 SETD1A AC135048.3 AC135050.3 ZNF668 KAT8 AC135050.5 FUS ZNF843 ARMC5 AC026471.1 CLUHP3 KRABD5
ENSG00000259950 ENSG00000214581 LOC100421259 ENSG00000260782 GPT2 PHKB ITFG1 ABCC12 AC096996.2 LONP2 SIAH1 ENSG00000260033 N4BP1 ENSG00000289119 ENSG00000260184 CBLN1 SYNAGE ZNF423 AC007603.1 CNEP1R1 TENT4B ENSG00000205414 NOD2 CYLD CYLD-AS1
MIR3181 LINC02128 AC025810.1 LOC105371256 ENSG00000261190 AC009039.1 AC007333.2 AC007333.1 AC026462.4 CHD9 RBL2 RPGRIP1L FTO IRX3 AC018553.2 IRX6 AC007336.2 MMP2 AC009102.4 ENSG00000279764 BBS2 MT3 MT2A ENSG00000205361 ENSG00000291095
AC012181.1 ARL2BP PLLP CIAPIN1 COQ9 ENSG00000260345 DOK4 KATNB1 ENSG00000288753 CSNK2A2 CFAP263 GINS3 AC009118.2 CNOT1 GOT2 ENSG00000245768 RNU4-58P ENSG00000261178 CDH11 LINC02126 AC010542.2 ENSG00000260851 TK2 CKLF CKLF-CMTM1
CMTM3 DYNC1LI2 DYNC1LI2-DT CA7 PDP2 CIAO2B CES2 CES3 B3GNT9 HSF4 NOL3 MATCAP1 E2F4 FBXL9P TMEM208 PLEKHG4 LRRC36 KCTD19 TPPP3 ZDHHC1 HSD11B2 AC009061.1 RIPOR1 ENSG00000280214 CTCF
LOC100505942 GFOD2 THAP11 ENSG00000262141 ENSG00000263126 PSMB10 ENSG00000261884 AC020978.4 PLA2G15 SLC7A6 SLC7A6OS PRMT7 AC126773.6 ENSG00000261395 UTP4 CHTF8 DERPC NIP7 COG8 TERF2 NQO1 NQO1-DT PDPR AARS1 DDX19B
DDX19A DDX19A-DT COG4 SF3B3 IL34 ENSG00000279412 VAC14-AS1 TLE7 ENSG00000262008 ZNF23 ENSG00000247324 ZNF19 LOC105371335 TAT-AS1 AC009097.1 ATXN1L ZNF821 IST1 DHODH ENSG00000289937 DHX38 TXNL4B PMFBP1 AC009075.1 ZFHX3
AC116667.1 HCCAT5 AC087565.2 PSMD7 PSMD7-DT AC009053.2 PDPR2P MLKL WDR59 ZNRF1 AC009054.2 TMEM170A ENSG00000261717 CHST6 ENSG00000291051 TMEM231 AC025287.2 ADAT1 NUDT7 AC106743.1 LOC112268165 MAF AC092130.1 C16orf46-AS1 C16orf46
ENSG00000245059 GCSH ENSG00000260643 ENSG00000284512 PKD1L2 GAN ENSG00000289067 AC099524.1 RN7SKP190 HSBP1 CDH13-AS2 ENSG00000288849 OSGIN1 MBTPS1 ENSG00000260018 COTL1 LINC02139 AC092275.1 MIR5093 GSE1-AS1 GSE1 AC018695.9 AC018695.2 MIR1910 CLMB
AC018695.4 COX4I1 EMC8 AC130467.1 ENSG00000260795 AC136285.2 C16orf95 C16orf95-DT ENSG00000131152 FBXO31 MAP1LC3B ENSG00000260498 SLC7A5-AS1 ENSG00000260443 MVD SNAI3-AS1 ENSG00000224888 CDT1 APRT CBFA2T3 AC135782.3 CDH15 ANKRD11 ENSG00000197912 RPL13
AC010538.1 CDK10 LINC02166 SPATA2L SPIRE2 TCF25 MC1R DEF8 CENPBD1P AFG3L1P URAHP LIAT1 LOC105371430 VPS53 GEMIN4 DBIL5P AC087392.5 CRK INPP5K PITPNA-AS1 WDR81 RPA1 SMYD4 DPH1 AC090617.2
AC090617.1 SGSM2 TSR1 ENSG00000289388 METTL16 PAFAH1B1 CLUH AC005696.1 SPATA22 CTNS SHPK ENSG00000262304 EMC6 TAX1BP3 ITGAE ZZEF1 CYB5D2 AC087292.1 ANKFY1 ENSG00000261868 RN7SL774P SPNS2 ENSG00000229782 MYBBP1A AC118754.2
PELP1 RPS12P29 PELP1-DT ARRB2 MED11 AC091153.4 ZMYND15 CXCL16 PSMB6 MINK1 RNF167 SLC25A11 KIF1C INCA1 ZNF232 ZNF232-AS1 ZNF594 ZNF594-DT NUP88 RPAIN C1QBP DHX33 ENSG00000262099 DERL2 MIS12
BTF3P14 PIMREG ALOX12P2 BACC1 SLC16A13 RPL7AP64 ELP5 CTDNEP1 ENSG00000262302 SLC2A4 EIF5A NEURL4 ENSG00000224647 ZBTB4 ENSG00000181222 TNFSF13 AC016876.3 SENP3 EIF4A1 ENSG00000264772 SNORA48 CD68 FXR2 WRAP53 TP53
RPL29P2 KDM6B ENSG00000288748 ENSG00000288929 CYB5D1 NAA38 ENSG00000280046 CNTROB TRAPPC1 ENSG00000279174 PER1 VAMP2 ENSG00000263620 PFAS RANGRF ENSG00000289984 NDEL1 MYH10 PIK3R5 PIK3R5-DT AC087501.1 CFAP52 STX8 DHRS7C RCVRN
GAS7 SCO1 ADPRM TMEM220 TMEM220-AS1 ENSG00000285220 RNU6-1065P MAP2K4 RPL21P122 ELAC2 COX10 COX10-DT PMP22 ZNF286A ENSG00000255104 ADORA2B TTC19 ZSWIM7 NCOR1 NEK4P2 MPRIP AC104024.4 ENSG00000225442 COPS3 PEMT
AC020558.1 GID4 ATPAF2 DRG2 ALKBH5 LLGL1 FLII MIEF2 SHMT1 SLC5A10 SACK1G EPN2-AS1 B9D1 AC124066.1 MAPK7 SLC47A1 SPECC1 SPECC1-DT AC087393.2 USP22 LINC01563 TMEM11 TMEM11-DT NATD1 ENSG00000289453
MAP2K3 ENSG00000265453 WSB1 MIR4522 LINC03146 NOS2 NLK TMEM97 POLDIP2 VMA12 ENSG00000258924 SARM1 H3P41 ALDOC SUPT6H SDF2 PROCA1 RPL23A SNORD42B TLCD1 AC010761.6 TRAF4 AC010761.2 FAM222B FLOT2
AC024267.6 DHRS13 SEZ6 AC024619.1 ENSG00000263709 NUFIP2 TAOK1 AC068025.1 MIR4523 AC104564.4 AC104564.5 SSH2 AC023389.1 EFCAB5 NSRP1 AC104984.2 hsa-mir-423 MIR423 MIR3184 BLMH CPD GOSR1 AC005562.1 ENSG00000248121 ENSG00000290395
CRLF3 ENSG00000264148 ENSG00000266865 LOC107984974 RAB11FIP4 ENSG00000278977 COPRS UTP6 ENSG00000277511 C17orf75 PSMD11 MYO1D MYO1D-DT AC003687.1 RNA5SP438 AC004147.5 TMEM132E TMEM132E-DT LIG3 RFFL RAD51D NLE1 SLFN5 AC022916.1 ENSG00000289211
SLFN13 SLFN12L AP2B1 ENSG00000271013 PIGW MYO19 AATF RPL23 SNORA21 LASP1 LASP1NB PLXDC1 FBXL20 AC005288.1 MIEN1 PSMD3 THRA RAPGEFL1 WIPF2 CDC6 RARA ENSG00000287644 TOP2A ENSG00000279775 SMARCE1
AC073508.3 KRT36 EIF1 RNA5SP442 JUP P3H4 FKBP10 KLHL11 CNP RAB5C ENSG00000267261 GHDC STAT5A STAT5B STAT3 ATP6V0A1 PLEKHH3 CNTNAP1 CCR10 EZH1 CNTD1 COA3 AARSD1 RPL27 IFI35
VAT1 BRCA1 NBR2 ARL4D ETV4 ENSG00000267604 G6PC3 ATXN7L3 UBTF RN7SL258P GPATCH8 ENSG00000267384 KIF18B ENSG00000267334 HEXIM2 ENSG00000224505 ENSG00000264070 ENSG00000291175 KANSL1 GOSR2 ENSG00000261886 ENSG00000262633 CDC27 ITGB3 ENSG00000259753
ENSG00000228782 ENSG00000291120 KPNB1 KPNB1-DT LRRC46 MRPL10 SCRN2 SP6 PNPO ENSG00000234494 ENSG00000263798 NFE2L1 NFE2L1-DT AC004477.2 HOXB4 CALCOCO2 ATP5MC1 UBE2Z ENSG00000248278 IGF2BP1 AC091133.3 RNU6-826P AC091180.3 PHB1 LINC02075
AC006487.2 SPOP SLC35B1 AC015795.1 KAT7 PDK2 ENSG00000250282 LRRC59 RSAD1 ANKRD40 ANKRD40CL MIR8059 AC005920.1 AC005920.3 NME2 LINC01982 ENSG00000261965 COX11 STXBP4 HLF MMD TMEM100 NOG COIL AKAP1
AKAP1-DT ENSG00000286732 MSI2-AS1 MRPS23 CUEDC1 VEZF1 ENSG00000280233 SRSF1 ENSG00000266086 ENSG00000279069 SUPT4H1 RNF43 ENSG00000285897 MTMR4 ENSG00000289147 SEPTIN4 SKA2 SMG8 YPEL2 DHX40 VMP1 PTRH2 RNFT1 RNFT1-DT HEATR6
